# MAPK cascade (GO:0000165)

Organism: Drosophila melanogaster
Source: FlyEnrichr library GO Biological Process GeneRIF
Set type: genes linked to the term through PubMed papers that mention both

Genes (12):
CSN1b spg cindr scrib cic Egfr Atf3 Graf cnc mol Jarid2 cno
